Organism: Schizosaccharomyces pombe
Source: PomBase single-locus phenotype annotations

Genes whose perturbation gives this phenotype (5):
- pub1 (HECT-type ubiquitin-protein ligase E3 Pub1): pub1delta (deletion, cell growth assay) PMID:9197411; pub1-1 (unknown, Not assayed or wild type, microscopy) PMID:9197411
- rad24 (14-3-3 protein Rad24): rad24+ (wild_type, Overexpression, cell growth assay) PMID:24451546
- sty1 (mitogen-activated protein kinase Sty1): sty1delta (deletion, cell growth assay) PMID:10233158
- ssp1 (calcium/calmodulin-dependent (CaMKK) protein kinase Ssp1): ssp1delta (deletion, cell growth assay) PMID:10233158; ssp1delta (deletion, cell growth assay) PMID:24451546
- zfs1 (zinc finger protein): zfs1delta (deletion, cell growth assay) PMID:16273369

Phenotype: sensitive to low pH
A cell phenotype observed in the vegetative growth phase of the life cycle in which cells show increased sensitivity to pH lower than that of standard S. pombe growth media (about 5.8). Cells stop growing (and may die) at a pH that allows wild type cells to grow.
Identifier: FYPO:0001989
Synonyms: decreased growth during cellular response to low pH; decreased vegetative cell population growth during cellular response to low pH; hypersensitive to low pH; sensitive to low pH during vegetative growth
Parent terms: is a sensitive to stress during vegetative growth
